GO term: C-8 sterol isomerase activity
Species: Rattus norvegicus
Database: Gene Ontology annotations
Description: Catalysis of the reaction: fecosterol = episterol.
Identifier: GO:0000247
Synonyms: delta-8-delta-7 sterol isomerase activity
Parent terms: is a intramolecular oxidoreductase activity, transposing C=C bonds
Aspect: molecular function
Evidence codes: IBA biological aspect of ancestor; IDA direct assay; IEA electronic annotation; ISO sequence orthology; TAS traceable author statement

Genes annotated directly (1):
- Ebp (EBP, cholestenol delta-isomerase): enables, IDA PMID:11171067; TAS PMID:11171067; IBA; IEA; 1 more

Shown not to apply (1):
- Srebf2 (sterol regulatory element binding transcription factor 2): enables, ISO
